Set: GOBP_CELLULAR_RESPONSE_TO_SALT_STRESS
Species: Mus musculus
Database: MSigDB 2026.2.Mm, GO biological process
Description: cellular response to salt stress
Exact source: GO:0071472

Members (31):
Akr1b1, Akt1, Aqp1, Capn3, Efhd1, Fbp1, Fxyd2, Letm1, Micu1, Mir100, Mir137, Mir204, Mir29b-1, Mir29b-2, Mir29c, Mir30b, Mir434, Mir451a, Mir7b, Mir9-1, Mir9-2, Mir9-3, Mir99a, Pck1, Slc12a1,
Slc12a6, Slc25a23, Trpv4, Xrcc5, Xrcc6, Zfp36l1
